Organism: Homo sapiens
Source: ChEA3 tissue library, skin
Content: genes co-expressed with the factor in samples of this tissue

Co-expressed genes (300):
LYPD3, FOXN1, GRHL3, EPHX3, IL22RA1, TRIM29, SACK1C, ZBTB7C, WFDC5, PGLYRP3, ALOX12B, NOD2, ALDH3B2, PLA2G4E, IFFO2, BSPRY, RAPGEFL1, PKP1, DEGS2, CYP4F22, CASZ1, KLK11, CDSN, NIPAL4, LY6G6C,
ALOXE3, PLA2G4F, CERS3, LY6D, EFNA3, THEM5, CEBPA, CASP14, RDH12, SH3RF2, DUOX1, TINCR, C6orf132, ATP6V1C2, DUOXA1, PPP2R2C, GGT6, JUP, KRT80, TMEM79, CLDN1, EVPL, GRHL1, DLX5, HS3ST6,
PPP1R13B, KRT78, BNIPL, HR, KRT10, KLK1, SLC22A23, GAREM1, PLA2G4B, PAK6, ESRP2, TMEM184A, CWH43, GATA3, DMKN, RAB25, CELSR2, TGM5, DLX3, RP11-599B13.9, IMPA2, TMPRSS13, MAPK13, TTC22, NECTIN4,
PPL, IL36RN, KRT1, LCE2B, ANKRD22, YBX3, ANKRD35, PPP1R13L, SLC5A1, ALDH2, LTB4R, CA12, ACER1, BICDL1, IL20RA, GSDMC, ARHGAP32, RHOV, ABCA12, BICDL2, GSDMA, CCDC120, PSORS1C2, NCCRP1, UNC93A,
PNPLA1, PDZD2, PIM1, BICD2, LYPD5, PIK3C2B, EPHB6, MAB21L4, LGALSL, SOX7, ZBTB7B, ANXA9, WNT4, CHP2, SEMA4A, SULT2B1, MUC15, THBD, LCE2A, PGLYRP4, SBSN, SLC46A2, PERP, RXRA, ARHGEF37,
LCE1C, KPLCE, CXCL14, ARHGEF4, ABLIM2, IL36R, LAD1, ATG9B, MFSD6, POU2F3, VIPR1, KLF3, CDC42BPG, POF1B, SGPP2, CAMSAP3, SACK1B, SLC39A2, ACVR1B, SACK1G, MAST4, ARG1, KPRP, PTK6, KLF4,
FGFR3, KCTD1, ABLIM1, DSC3, B4GALNT3, LIPM, SERPINA12, ETS2, PLEKHN1, CRYBG2, NKPD1, SDR16C5, TACC2, ASPRV1, NDRG2, CALML5, PLBD1, IPPK, DSP, PARD6G, ADAP2, CIDEB, EPS8L1, AQP3, ALDH3A2,
EGR3, KLC3, ESYT3, C1orf21, IL37, CD207, SDR42E1, VAV3, INAVA, TREX2, RASAL1, EPHB3, DSC1, EMP2, TGM1, BDH1, IL1R2, NOTCH3, BLNK, PTPN3, HLA-DQB2, NECTIN1, CNFN, DEGS1, TLE3,
HIP1R, CYP26B1, ZNF385A, EGLN3, CALCOCO1, FAM25A, RASSF5, TACSTD2, LIPK, CREG1, ANO9, TMEM154, SACK1F, EXPH5, PKP3, ARHGAP40, TM7SF2, KCNK7, TP53AIP1, IL34, KRT2, SCNN1B, SPTBN2, ARHGAP27, CLCA2,
VSIG10L, OTUB2, LORICRIN, KIAA1671, KCTD15, MYH14, ZBTB7A, FABP5, LTB4R2, DAPL1, EPN2, KREMEN1, GPR157, SLURP1, NBEAL2, BTG2, RALBP1, CDHR1, MYCL, SMPD3, RAB40C, FHIP1A, FZD10, PALMD, RBBP8NL,
ITM2B, STX11, ESPN, N4BP1, CYP2C18, RALGDS, MFSD2A, PRRG4, COBL, USP2, ADGRF4, CARMIL3, LRATD1, OSBPL2, ANO8, PPFIA3, SLC26A9, BCL6, LCE6A, ESRP1, BARX2, GRB7, SH3GLB2, HOPX, CCDC3,
TGM3, ASPG, CALML3, RP11-98L5.5, MPZL2, IL17RE, TMEM86A, TRPV3, LCE2D, NIPAL2, PNRC1, KLK7, SPTSSB, SYTL1, CLIP1, ATP13A4, FHDC1, PLB1, NGEF, CAPNS2, FLVCR2, TPPP, KLK10, NR1D1, HEBP2

Transcription factor: ZNF750 (zinc finger protein 750)
